Organism: Mus musculus
Source: ChIP-Atlas target genes
Method: ChIP-seq peaks within 1 kb of the transcription start site, averaged over public experiments; at most 1,000 genes are listed

Genes ranked by mean peak score (94):
- Oasl1 (2'-5' oligoadenylate synthetase-like 1)
- Asmt (acetylserotonin O-methyltransferase)
- Lrrc8b (leucine rich repeat containing 8 family, member B)
- Rasgrp3 (RAS, guanyl releasing protein 3)
- Eno2 (enolase 2, gamma neuronal)
- Kdm2a (lysine (K)-specific demethylase 2A)
- Slc1a2 (solute carrier family 1 (glial high affinity glutamate transporter), member 2)
- Hes1 (hes family bHLH transcription factor 1)
- Gpr146 (G protein-coupled receptor 146)
- Gpr88 (G-protein coupled receptor 88)
- Cdt1 (chromatin licensing and DNA replication factor 1)
- Medag (mesenteric estrogen dependent adipogenesis)
- Bhlhe40 (basic helix-loop-helix family, member e40)
- Rps29 (ribosomal protein S29)
- Ahnak2 (AHNAK nucleoprotein 2)
- Nfix (nuclear factor I/X)
- Sh3tc2 (SH3 domain and tetratricopeptide repeats 2)
- Npas1 (neuronal PAS domain protein 1)
- Zcchc3 (zinc finger, CCHC domain containing 3)
- 6820408C15Rik (RIKEN cDNA 6820408C15 gene)
- Kifc3 (kinesin family member C3)
- Kifc1 (kinesin family member C1)
- Mthfd1l (methylenetetrahydrofolate dehydrogenase (NADP+ dependent) 1-like)
- Cldn12 (claudin 12)
- Lats2 (large tumor suppressor 2)
- Runx1t1 (RUNX1 translocation partner 1)
- Syde2 (synapse defective 1, Rho GTPase, homolog 2 (C. elegans))
- Ptpn21 (protein tyrosine phosphatase, non-receptor type 21)
- Stx4a (syntaxin 4A (placental))
- Map1s (microtubule-associated protein 1S)
- Tspan4 (tetraspanin 4)
- Trf (transferrin)
- Sspn (sarcospan)
- Tmem147 (transmembrane protein 147)
- Pcbp1 (poly(rC) binding protein 1)
- Mapk6 (mitogen-activated protein kinase 6)
- Aff4 (AF4/FMR2 family, member 4)
- Hmgb1 (high mobility group box 1)
- Snx18 (sorting nexin 18)
- Rusc2 (RUN and SH3 domain containing 2)
- Rrn3 (RRN3 RNA polymerase I transcription factor homolog (yeast))
- Ugdh (UDP-glucose dehydrogenase)
- Optc (opticin)
- Mgat3 (mannoside acetylglucosaminyltransferase 3)
- Ddi2 (DNA-damage inducible protein 2)
- Klf10 (Kruppel-like transcription factor 10)
- Gm20346 (predicted gene, 20346)
- Des (desmin)
- Gse1 (genetic suppressor element 1, coiled-coil protein)
- Upk1b (uroplakin 1B)
- Kifc5b (kinesin family member C5B)
- Sack1a (scaffolding CK1 anchoring protein A)
- D16Ertd472e (DNA segment, Chr 16, ERATO Doi 472, expressed)
- Ddit3 (DNA-damage inducible transcript 3)
- Cep295 (centrosomal protein 295)
- Nab2 (Ngfi-A binding protein 2)
- Il22ra1 (interleukin 22 receptor, alpha 1)
- Slc35h1 (solute carrier family 35 member H1)
- Rhbdd3 (rhomboid domain containing 3)
- Ewsr1 (Ewing sarcoma breakpoint region 1)
- Prr14l (proline rich 14-like)
- Gata4 (GATA binding protein 4)
- Naa50 (N(alpha)-acetyltransferase 50, NatE catalytic subunit)
- Insig1 (insulin induced gene 1)
- Ubald1 (UBA-like domain containing 1)
- Smpd5 (sphingomyelin phosphodiesterase 5)
- Dlx4 (distal-less homeobox 4)
- Prkce (protein kinase C, epsilon)
- Raph1 (Ras association (RalGDS/AF-6) and pleckstrin homology domains 1)
- Fam162a (family with sequence similarity 162, member A)
- Mix23 (mitochondrial matrix import factor 23)
- Gpam (glycerol-3-phosphate acyltransferase, mitochondrial)
- Ccdc50 (coiled-coil domain containing 50)
- Scx (scleraxis scleraxis bHLH transcription factor)
- Plekha7 (pleckstrin homology domain containing A7)
- Scarf2 (scavenger receptor class F, member 2)
- Nol4l (nucleolar protein 4-like)
- Vps26c (VPS26 endosomal protein sorting factor C)
- Slc29a1 (solute carrier family 29 (nucleoside transporters), member 1)
- Ugt1a6a (UDP glucuronosyltransferase 1 family, polypeptide A6A)
- Tmem120b (transmembrane protein 120B)
- Pip4p2 (phosphatidylinositol-4,5-bisphosphate 4-phosphatase 2)
- Tmem134 (transmembrane protein 134)
- Ldb1 (LIM domain binding 1)
- Aip (aryl-hydrocarbon receptor-interacting protein)
- Egr2 (early growth response 2)
- Prep (prolyl endopeptidase)
- Apba1 (amyloid beta precursor protein binding family A member 1)
- Dyrk1a (dual-specificity tyrosine phosphorylation regulated kinase 1a)
- Ugt1a6b (UDP glucuronosyltransferase 1 family, polypeptide A6B)
- Prss12 (serine protease 12 neurotrypsin (motopsin))
- Ppp1r15b (protein phosphatase 1, regulatory subunit 15B)
- Ppargc1a (peroxisome proliferative activated receptor, gamma, coactivator 1 alpha)
- Abca1 (ATP-binding cassette, sub-family A member 1)

Factor: Tfeb (transcription factor EB)
